Organism: Drosophila melanogaster
Source: FlyEnrichr library GO Molecular Function 2018
Set type: genes annotated to a Gene Ontology molecular function

Genes (23):
CG11771, ste24b, CG3107, Nep2, Semp1, kuz, tld, CG8728, Tace, ste24c, stl, UQCR-C2, ste24a, Acer, CG6168, Sras, CG7791, S2P, UQCR-C1, Kul, Meltrin, Afg3l2, Mmp2

Set: metalloendopeptidase activity (GO:0004222)
